MCM5 (minichromosome maintenance complex component 5)
Homo sapiens, RegNetwork

Targets (19):
ORC2, MDFI, STAT1, ORC4, MCM2, YWHAG, CDKN2A, ORC6, CDC7, CDC5L, ORC5, NFKBIA, CDC45, RPA2, ORC3, MCM3, DBF4, ORC1, MCM7
